CD209 (DC-SIGN) signaling
Homo sapiens, Harmonizome dataset Reactome Pathways 2024

Link: https://reactome.org/PathwayBrowser/#/R-HSA-5621575
Set type: pathway
Association: protein-pathway associations from curated pathways
Measurement: association by literature curation

Genes (21):
- CD209 (CD209 molecule)
- CREBBP (CREB binding lysine acetyltransferase)
- EP300 (EP300 lysine acetyltransferase)
- FYN (FYN proto-oncogene, Src family tyrosine kinase)
- HRAS (HRas proto-oncogene, GTPase)
- ICAM2 (intercellular adhesion molecule 2)
- ICAM3 (intercellular adhesion molecule 3)
- KRAS (KRas proto-oncogene, GTPase)
- LYN (LYN proto-oncogene, Src family tyrosine kinase)
- NFKB1 (nuclear factor kappa B subunit 1)
- NRAS (NRAS proto-oncogene, GTPase)
- PAK1 (p21 (RAC1) activated kinase 1)
- PAK2 (p21 (RAC1) activated kinase 2)
- PAK3 (p21 (RAC1) activated kinase 3)
- PRKACA (protein kinase cAMP-activated catalytic subunit alpha)
- PRKACB (protein kinase cAMP-activated catalytic subunit beta)
- PRKACG (protein kinase cAMP-activated catalytic subunit gamma)
- RAF1 (Raf-1 proto-oncogene, serine/threonine kinase)
- RELA (RELA proto-oncogene, NF-kB subunit)
- RELB (RELB proto-oncogene, NF-kB subunit)
- RPS6KA5 (ribosomal protein S6 kinase A5)
